# tubulin binding

Organism: Drosophila melanogaster
Source: Gene Ontology annotations
Aspect: molecular function
Evidence codes: IBA biological aspect of ancestor; IDA direct assay; IEA electronic annotation; ISS sequence or structural similarity

Binding to monomeric or multimeric forms of tubulin, including microtubules.

Genes annotated directly (4):
- CG2082 (uncharacterized protein): enables, ISS
- msps (mini spindles): enables, IDA PMID:17889670; IEA
- ringer (ringmaker): enables, IEA; IBA
- stai (stathmin): enables, IDA PMID:20145240; IBA

Genes annotated directly: enables, IBA (12):
TTLL4B, CG31019, TTLL6B, TTLL1A, TTLL5, CG9072, Tbca, Nna1, TTLL4A, Sas-4, TTLL6A, TTLL1B

Genes annotated directly: enables, IEA (4):
CG3226, chb, tau, Tbcc

Further genes annotated to more specific terms (139):
- alpha-Spec (alpha Spectrin)
- Apc (APC-like)
- Apc2 (Adenomatous polyposis coli 2)
- apolpp (apolipophorin)
- Arl8 (ADP ribosylation factor-like 8)
- asp (abnormal spindle)
- awd (abnormal wing discs)
- beta-Spec (beta Spectrin)
- bif (bifocal)
- Blos2 (Biogenesis of lysosome-related organelles complex 1, subunit 2)
- cana (CENP-ana)
- capu (cappuccino)
- Cep135 (Centrosomal protein 135kDa)
- CG10137 (uncharacterized protein)
- CG10839 (uncharacterized protein)
- CG10845 (uncharacterized protein)
- CG11584 (uncharacterized protein)
- CG12395 (uncharacterized protein)
- CG12983 (uncharacterized protein)
- CG13032 (uncharacterized protein)
- CG13251 (uncharacterized protein)
- CG13924 (uncharacterized protein)
- CG14535 (uncharacterized protein)
- CG15306 (uncharacterized protein)
- CG15373 (uncharacterized protein)
- CG16719 (uncharacterized protein)
- CG17122 (uncharacterized protein)
- CG17816 (uncharacterized protein)
- CG18190 (uncharacterized protein)
- CG18304 (uncharacterized protein)
- CG2955 (uncharacterized protein)
- CG30177 (uncharacterized protein)
- CG30389 (uncharacterized protein)
- CG32318 (uncharacterized protein)
- CG32371 (uncharacterized protein)
- CG33286 (uncharacterized protein)
- CG33287 (uncharacterized protein)
- CG42399 (uncharacterized protein)
- CG4537 (uncharacterized protein)
- CG5539 (uncharacterized protein)
- CG7131 (uncharacterized protein)
- CLIP-190 (Cytoplasmic linker protein 190)
- cmet (CENP-meta)
- corn (cornetto)
- cos (costa)
- Cp190 (Centrosomal protein 190kD)
- DCTN1-p150 (Dynactin 1, p150 subunit)
- DCX-EMAP (Doublecortin-domain-containing echinoderm-microtubule-associated protein)
- dgt2 (dim gamma-tubulin 2)
- dgt6 (dim gamma-tubulin 6)
- Dhc98D (Dynein heavy chain at 89D)
- Drp1 (Dynamin related protein 1)
- Eb1 (Eb1)
- eEF1gamma (eukaryotic translation elongation factor 1 gamma)
- Efa6 (Exchange factor for Arf 6)
- ens (ensconsin)
- feo (fascetto)
- futsch (futsch)
- gammaTub23C (gamma-Tubulin at 23C)
- Gas8 (Growth arrest specific protein 8)
- Girdin (girdin)
- Grip128 (Grip128)
- Grip163 (Grip163)
- Grip71 (Grip71)
- Grip75 (Grip75)
- Grip84 (Gamma-tubulin ring protein 84)
- Grip91 (Gamma-tubulin ring protein 91)
- hook (hook)
- IFT54 (Intraflagellar transport 54)
- Incenp (Inner centromere protein)
- jar (jaguar)
- Jupiter (jupiter)
- Kank (kank)
- kat-60L1 (katanin p60-like 1)
- Kat60 (Katanin 60)
- kat80 (katanin 80)
- Kebab (Kinetochore and EB1 associated basic protein)
- Khc (Kinesin heavy chain)
- Khc-73 (Kinesin heavy chain 73)
- Kif19A (Kinesin family member 19A)
- Kif3C (Kinesin family member 3C)
- kl-2 (male fertility factor kl2)
- kl-3 (male fertility factor kl3)
- Klp10A (Kinesin-like protein at 10A)
- Klp31E (Kinesin-like protein at 31E)
- Klp3A (Kinesin-like protein at 3A)
- Klp54D (Kinesin-like protein at 54D)
- Klp59C (Kinesin-like protein at 59C)
- Klp59D (Kinesin-like protein at 59D)
- Klp61F (Kinesin-like protein at 61F)
- Klp64D (Kinesin-like protein at 64D)
- Klp67A (Kinesin-like protein at 67A)
- Klp68D (Kinesin-like protein at 68D)
- Klp98A (Kinesin-like protein at 98A)
- kst (karst)
- lva (lava lamp)
- Map60 (Microtubule-associated protein 60)
- mars (mars)
- mei-38 (meiotic 38)
- mgr (merry-go-round)
- Mink (Mitotic spindle and nuclear protein)
- mlt (mulet)
- Mnat9 (microtubule-associated Nat9)
- Moe (Moesin)
- Mst27D (Male specific transcript 27D)
- Mzt1 (Mitotic spindle organizing protein 1)
- ncd (non-claret disjunctional)
- neb (nebbish)
- Nin (Ninein)
- nod (no distributive disjunction)
- nudE (nudE)
- ODA-Dnal1 (Outer dynein arm dynein axonemal light chain 1)
- Opa1 (Optic atrophy 1)
- Patronin (patronin)
- pav (pavarotti)
- pigs (pickled eggs)
- pnut (peanut)
- pod1 (pod1 coronin)
- ReepA (Receptor expression enhancing protein A)
- scra (scraps)
- Sdb (SAXO downstream of blistered)
- shi (shibire)
- shot (short stop)
- sofe (sister of feo)
- spas (spastin)
- Spindly (spindly)
- spir (spire)
- sub (subito)
- t-Grip128 (testis-specific gamma-tubulin ring protein 128)
- t-Grip84 (testis-specific gamma-tubulin ring protein 84)
- t-Grip91 (testis-specific gamma-tubulin ring protein 91)
- tacc (transforming acidic coiled-coil protein)
- Tbcb (Tubulin-binding cofactor B)
- Tbcd (Tubulin-binding cofactor D)
- Tbce (Tubulin-binding cofactor E)
- toc (toucan)
- unc-104 (uncoordinated-104)
- wac (wee Augmin)
- wash (washout)

Identifier: GO:0015631
Parent terms: is a cytoskeletal protein binding
Child terms with annotated genes: microtubule binding (131); alpha-tubulin binding (8); gamma-tubulin binding (11); beta-tubulin binding (9)
